Organism: Caenorhabditis elegans
Source: WormEnrichr library GO Molecular Function GeneRIF
Set type: genes linked to the term through PubMed papers that mention both

Genes (54):
gld-1, fsn-1, cand-1, lin-18, zyg-11, tbx-2, hmt-1, lin-28, figl-1, tra-1, rnf-113, lrp-1, epn-1, cki-1, ced-3, xbp-1, cpb-3, vps-39, fem-3, lin-12, dlk-1, sun-1, elt-2, mpk-1, larp-1,
dre-1, unc-104, pot-1, lgg-2, rpm-1, lgg-1, ubr-1, otub-1, glp-1, wdr-23, xrep-4, klp-19, ubr-4, sao-1, memi-1, sel-10, cdc-48.1, cebp-1, mec-2, skn-1, gei-17, blmp-1, arl-13, crt-1, mib-1,
smn-1, pdr-1, sli-1, ubr-5

Set: ubiquitin binding (GO:0043130)
